# myosin II filament disassembly (GO:0031037)

Organism: Mus musculus
Source: miEAA, GO Annotations indirect mature

microRNAs (2):
mmu-miR-125b-2-3p, mmu-miR-17-5p
